GO term: collagen binding
Species: Xenopus laevis
Database: Gene Ontology annotations
Description: Binding to collagen, a group of fibrous proteins of very high tensile strength that form the main component of connective tissue in animals. Collagen is highly enriched in glycine (some regions are 33% glycine) and proline, occurring predominantly as 3-hydroxyproline (about 20%).
Identifier: GO:0005518
Parent terms: is a protein-containing complex binding
Aspect: molecular function
Evidence codes: IEA electronic annotation; ISS sequence or structural similarity

Genes annotated directly (1):
- mmp13l.L (matrix metallopeptidase 13 (collagenase 3) like L homeolog): enables, ISS

Genes annotated directly: enables, IEA (5):
ddr2.L, ddr2.S, ddr2l.S, serpinh1.L, serpinh1.S
